Relations of Homo sapiens UNC13B in curated interaction databases, through Pathway Commons

UNC13B interacts with BARD1 (BioGRID) [PMID 22990118]; C2CD6 (BioGRID) [PMID 33961781]; CALM1 (BioGRID) [PMID 33961781, 35271311]; CALM2 (BioGRID) [PMID 33961781, 35271311]; CALM3 (BioGRID) [PMID 33961781, 35271311]; CALML3 (BioGRID) [PMID 33961781]; CCDC40 (IntAct/BioGRID) [PMID 28514442, 33961781]; CCDC71 (BioGRID) [PMID 33961781]; CFAP298 (IntAct) [PMID 35914814]; CLK1 (BioGRID) [PMID 26167880]; COQ3 (BioGRID) [PMID 33961781]; CTCFL (BioGRID) [PMID 33961781]; CUL3 (BioGRID) [PMID 35563538]; DIRAS1 (BioGRID) [PMID 33961781]; DIRAS2 (IntAct/BioGRID) [PMID 28514442, 33961781]; DNAJC22 (BioGRID) [PMID 33961781]; DOC2A (BioGRID/HPRD) [PMID 9195900, 9736751]; DOC2B (BioGRID/HPRD) [PMID 9195900, 33961781]; ECH1 (IntAct) [PMID 29426014]; ECT2 (BioGRID) [PMID 22990118]; EXOC1 (IntAct) [PMID 31413325]; GARS1 (BioGRID) [PMID 33961781]; MARCKS (BioGRID) [PMID 34079125]; MKRN2 (BioGRID) [PMID 32460013]; NFASC (HPRD) [PMID 11470829].
UNC13B interacts with OCLN (BioGRID) [PMID 34079125]; PDCL2 (BioGRID) [PMID 32296183]; PEX14 (BioGRID) [PMID 34079125]; PTPN4 (BioGRID) [PMID 27432908]; RAB27A (BioGRID) [PMID 24043286]; RAF1 (BioGRID) [PMID 36244648]; RECQL4 (BioGRID) [PMID 29229926]; RIMS1 (BioGRID/HPRD) [PMID 11343654, 12163476]; RPH3AL (BioGRID/HPRD) [PMID 14593078]; SNAP25 (BioGRID/HPRD) [PMID 8999968]; SPTBN2 (BioGRID/HPRD) [PMID 9704016]; STX1A (BioGRID/HPRD) [PMID 8999968]; STX1B (BioGRID/HPRD) [PMID 8999968]; STX2 (HPRD) [PMID 8999968]; SYT1 (HPRD) [PMID 8999968]; TOE1 (IntAct/HPRD) [PMID 16169070]; TOP3B (BioGRID) [PMID 35748872]; UBXN10 (BioGRID) [PMID 26389662]; VAMP2 (BioGRID/HPRD) [PMID 8999968]; VIRMA (BioGRID) [PMID 29507755]; WASF3 (HPRD) [PMID 12163476]; WDR48 (IntAct/BioGRID) [PMID 19615732]; ZNF418 (BioGRID) [PMID 33961781].